Organism: Rattus norvegicus
Source: Gene Ontology annotations
Aspect: biological process
Evidence codes: ISO sequence orthology

Genes annotated directly (1):
- Clasp2 (cytoplasmic linker associated protein 2): involved in, ISO

Further genes annotated to more specific terms (7):
Arhgef7 Cap2 Daam1 Pclo Pfn2 Pls3 Tln2

GO term: presynaptic cytoskeleton organization
A process that is carried out at the cellular level which results in the assembly, arrangement of constituent parts, or disassembly of cytoskeletal structures and their associated proteins in the presynaptic cytoskeleton.
Identifier: GO:0099187
Parent terms: is a cytoskeleton organization; part of presynapse organization
Child terms with annotated genes: presynaptic actin cytoskeleton organization (7)
